Organism: Rattus norvegicus
Source: Gene Ontology annotations
Aspect: biological process
Evidence codes: IDA direct assay; IEP expression pattern

Genes annotated directly (3):
- Cyp2d4 (cytochrome P450, family 2, subfamily d, polypeptide 4): involved in, IEP PMID:14703099
- Lrrc7 (leucine rich repeat containing 7): involved in, IEP PMID:19038319
- L1cam (L1 cell adhesion molecule): involved in, IDA PMID:27027721

GO term: response to toluene
Any process that results in a change in state or activity of a cell or an organism (in terms of movement, secretion, enzyme production, gene expression, etc.) as a result of a toluene stimulus.
Identifier: GO:1901424
Parent terms: is a response to chemical
